GO term: RNA 7-methylguanosine cap binding
Species: Arabidopsis thaliana
Database: Gene Ontology annotations
Description: Binding to a 7-methylguanosine group added cotranscriptionally to the 5' end of RNA molecules transcribed by polymerase II.
Identifier: GO:0000340
Synonyms: RNA m7G cap binding
Parent terms: is a RNA cap binding
Aspect: molecular function
Evidence codes: IBA biological aspect of ancestor; NAS non-traceable author statement; TAS traceable author statement

Genes annotated directly (1):
- LSP1 (Eukaryotic initiation factor 4E protein): enables, TAS PMID:8980477; IBA

Genes annotated directly: enables, IBA (5):
EIF4E NCBP CBP20 AT1G29550 eIF4E3

Complexes and other annotated entities (1):
- Nuclear cap-binding complex: enables, NAS PMID:11525733
